Organism: Homo sapiens
Source: Harmonizome dataset GeneRIF Biological Term Annotations
Set type: biological term
Association: gene-biological term associations from literature-supported statements describing functions of genes
Measurement: association by literature curation

Genes (614):
ABCA1, ABCB1, ABO, ACAT1, ACE, ACE2, ACSM3, ACVRL1, ADA, ADAMTS13, ADD1, ADD2, ADH1B, ADIPOQ, ADM, ADORA2B, ADRA1A, ADRA2A, ADRA2B, ADRA2C, ADRB1, ADRB2, ADRB3, AGER, AGT,
AGTR1, AGTR2, AKR1B1, AKT1, ALAD, ALDH2, ALOX12, ALOX15B, ANGPT1, ANGPT2, ANGPTL6, ANO1, ANPEP, APEX1, APLN, APLNR, APOA1, APOB, APOC3, APOE, APOH, APP, AQP1, AQP2, AQP4,
AR, ARG1, ARG2, ARHGAP42, ARHGEF1, ARHGEF25, ARHGEF6, ARL6IP5, ARSG, AS3MT, ATP1A1, ATP1A2, ATP1B1, ATP2A2, ATP2B1, ATP2B3, ATP5F1B, ATP5PF, AVPR1A, BDKRB2, BDNF, BGLAP, BGN, BLVRA, BMAL1,
BMP10, BMP2, BMP4, BMP7, BMPR1B, BMPR2, BTN2A1, C1QTNF1, C3, C4A, CACNA1C, CACNA1D, CACNB2, CALCA, CALCRL, CAPN10, CASP8, CASR, CAT, CAV1, CBLN2, CCL2, CCL23, CCN2, CCN4,
CCR2, CCR5, CD163, CD164L2, CD36, CD4, CD40, CD40LG, CD44, CD47, CDH5, CDKN2A, CEBPB, CETP, CFH, CFHR1, CFHR3, CHEK2, CHGA, CHGB, CHI3L1, CLCNKA, CLCNKB, CLIC4, CLOCK,
CLU, CMA1, COL18A1, COMT, CORIN, CP, CPB2, CPS1, CRHR1, CRP, CSK, CSMD1, CST3, CTF1, CTH, CTNNB1, CUL3, CX3CL1, CX3CR1, CXCL10, CXCL12, CXCL8, CYBA, CYBB, CYP11A1,
CYP11B1, CYP11B2, CYP17A1, CYP19A1, CYP1A2, CYP1B1, CYP21A2, CYP2A6, CYP2C19, CYP2C8, CYP2C9, CYP2D6, CYP2E1, CYP2J2, CYP3A4, CYP3A5, CYP4A11, CYP4A22, CYP4F2, DBH, DDAH2, DIO2, DNAJB1, DNM1L, DPP4,
DRD1, DRD5, ECE1, EDN1, EDN3, EDNRA, EDNRB, EEF2K, EGFR, ELN, EMILIN1, ENG, ENPEP, ENPP1, ENPP2, EPHX2, EPO, ERAP1, ESM1, ESR1, ESR2, F11R, F2, F2RL1, F3,
F5, F7, FABP4, FADS1, FBLN2, FBN1, FBXO32, FCN3, FGA, FGB, FGF2, FGF23, FGF5, FGFBP1, FGG, FH, FHL1, FKBP4, FLT1, FMO3, FMR1, FN1, FOS, FOSL2, FOXO1,
FOXP3, FTO, FURIN, GATA6, GCGR, GCK, GCLC, GDF15, GDF2, GGT1, GH1, GHR, GHRL, GNA12, GNAS, GNB3, GOSR2, GPX3, GPX4, GREM1, GRK4, GSTA1, GSTM1, GSTM3, GSTO1,
GSTP1, GSTT1, GUCA2B, GUCY1A1, HDAC9, HEXD, HEY1, HFE, HGF, HIF1A, HLA-A, HLA-B, HLA-DRB1, HMGB1, HMOX1, HP, HSD11B1, HSD11B2, HSD3B1, HSD3B2, HSPA1A, HSPA1B, HSPA1L, HSPA4, HTR2A,
IAPP, ICAM1, ID1, ID2, IDO1, IER3, IFIH1, IFNA1, IFNAR1, IFNB1, IFNG, IGF1, IGF1R, IGF2, IL10, IL10RA, IL10RB, IL12B, IL13, IL15, IL18, IL1A, IL1B, IL1RN, IL23R,
IL2RA, IL33, IL6, IL7R, ILF3, INHA, INHBA, INPPL1, INS, INSR, IRS1, ITGB3, ITLN1, JUN, KCNA5, KCNJ11, KCNJ5, KCNK3, KCNK9, KCNMA1, KCNMB1, KCNQ4, KDR, KL, KLC1,
KLF4, KLF5, KLHL3, KLK1, KLKB1, KNG1, KYNU, LCN2, LEP, LEPQTL1, LEPR, LIPC, LIPE, LPA, LPL, LRP5, LTA, LYZ, MAOA, MAP1LC3B, MAPK1, MAPK14, MAPK8, MAT1A, MBL2,
MC4R, MEF2A, MEP1B, MEX3C, MFN2, MIF, MIR126, MIR130A, MIR145, MIR150, MIR204, MIR21, MIR26A1, MIR301A, MIR424, MIR503, MIR9-2, MIRLET7B, MLYCD, MMP2, MMP3, MMP9, MOV10, MPO, MT-ND1,
MT-ND2, MT-TI, MT-TM, MT-TQ, MTHFR, MTOR, MTR, MTRR, MYOC, MYOCD, NAT2, NCF1C, NEDD4, NEDD4L, NFKBIL1, NISCH, NLRP6, NOL3, NOS1, NOS2, NOS3, NOTCH3, NOX1, NOX3, NOX4,
NOX5, NPPA, NPPB, NPPC, NPR1, NPR3, NPY, NPY1R, NR0B1, NR1H4, NR3C1, NR3C2, NT5E, NTRK2, OGG1, OPA1, OPTN, OTC, P2RY2, PANX1, PANX2, PANX3, PAPPA, PARP1, PCNA,
PCSK1, PDC, PDE4D, PDGFB, PDGFRB, PDHA1, PEBP1, PEPD, PER1, PGF, PHOX2A, PIK3R1, PIM1, PIN1, PLA2G5, PLA2G7, PLD2, PLEKHA7, PLG, PNMT, POMC, PON1, PON2, POU5F1, PPARA,
PPARD, PPARG, PPARGC1A, PRCP, PRDM16, PRF1, PRKG1, PRL, PRSS8, PSEN2, PSMA6, PSMB9, PTEN, PTGIS, PTGS2, PTK2B, PTPN1, PTX3, RAC1, RAMP1, RBP4, REN, RENBP, RETN, RETNLB,
RGS2, RGS5, RHOA, RHOB, RICTOR, RLN1, RLN2, RNF213, RNLS, ROBO4, ROCK1, ROCK2, ROS1, RPS21, S100A4, SARS1, SCG2, SCNN1A, SCNN1B, SCNN1G, SDK1, SELE, SELP, SERPINA1, SERPINC1,
SERPINE1, SERPINF1, SFMBT1, SGK1, SHBG, SLC12A2, SLC12A3, SLC19A2, SLC22A1, SLC22A2, SLC22A3, SLC22A6, SLC22A8, SLC26A4, SLC2A12, SLC2A5, SLC4A4, SLC6A18, SLC6A19, SLC6A2, SLC6A4, SLC6A9, SLC7A1, SLC8A1, SLC9A1,
SLCO1B1, SLCO4C1, SMAD1, SMAD4, SMAD5, SMARCA4, SMTN, SNX1, SOD1, SOD2, SOD3, SORBS1, SPP1, SREBF1, SRSF3, SRY, ST2, STAT3, STEAP4, STK39, SUCNR1, SV2C, TAP1, TBX2, TBX4,
TCAP, TERT, TF, TGFA, TGFB1, TGFB3, TGFBR1, TGFBR2, TGFBR3, TGM2, TH, THPO, THRA, TIMP1, TIMP2, TLR2, TLR4, TLR9, TMEM70, TNC, TNF, TNFAIP3, TNFRSF11B, TNFRSF1A, TNFRSF1B,
TNFSF10, TNFSF12, TNNI3, TNNT2, TP53, TPH1, TPM1, TPT1, TRIB3, TRPC3, TRPC4, TRPC6, TRPM6, TRPM7, TRPV5, TSHR, TTR, TXNIP, UCP1, UCP2, UMOD, UTS2, UTS2B, UTS2R, VCAM1,
VDR, VEGFA, VIP, VIPR2, VNN1, VWF, WNK1, WNK4, WWOX, XDH, XPNPEP1, XYLT1, YY1, ZNF652

Set: hypertension
Persistently high systemic arterial BLOOD PRESSURE. Based on multiple readings (BLOOD PRESSURE DETERMINATION), hypertension is currently defined as when SYSTOLIC PRESSURE is consistently greater than 140 mm Hg or when DIASTOLIC PRESSURE is consistently 90 mm Hg or more. (Experimental Factor Ontology, EFO_0000537)
